Organism: Mus musculus
Source: Alliance of Genome Resources curated wild-type expression
Aspect: anatomical structure

Genes expressed here (3):
- Mmp14 (matrix metallopeptidase 14 (membrane-inserted)): (TS20, RNA in situ) PMID:9325265
- Nkx3-1 (NK3 homeobox 1): (TS19, RNA in situ) PMID:10415359
- Pitx2 (paired-like homeodomain transcription factor 2): (TS20, immunohistochemistry) PMID:10822271

Structure: common dorsal aorta
Identifier: EMAPA:16327
Parent terms: part of dorsal aorta
